Noonan syndrome 7
Rattus norvegicus, Alliance of Genome Resources disease annotations

A Noonan syndrome that has material basis in heterozygous mutation in the BRAF gene.

Identifier: DOID:0060585
Synonyms: NS7
Parent terms: is a autosomal dominant disease; is a Noonan syndrome
Evidence codes: IEA electronic annotation

Associated genes (1):
- Braf (B-Raf proto-oncogene, serine/threonine kinase): implicated via orthology, IEA based on BRAF (Hsa)
